Organism: Homo sapiens
Source: Harmonizome dataset HMDB Metabolites of Enzymes
Set type: metabolite
Association: protein-metabolite associations by manual literature curation
Measurement: association by literature curation

Genes (42):
ATP10A, PLA2G2D, PLD4, PLSCR4, PLA2G12B, ATP10D, PLA2G10, ATP11B, CEPT1, ATP8B1, PISD, PLD3, PLA2G2E, ATP8A1, PLA2G4A, NAPEPLD, PLA2G4B, PLD1, PLTP, PLA2G6, PLD2, ATP11C, ATP9A, PLA2G5, ATP11A,
ATP8B4, ABHD4, ATP8B3, PEBP1, SELENOI, ATP8B2, PEMT, PLA2G1B, ATP8A2, PLSCR5, ATP10B, PLSCR1, PLSCR2, PEBP4, PLSCR3, PLA2G2F, PLA2G3

Gene set: PE(22:5(4Z,7Z,10Z,13Z,16Z)/22:1(13Z))
Link: http://www.hmdb.ca/metabolites/HMDB09634
